microRNA set: negative regulation of activation of Janus kinase activity (GO:1902569)
Species: Homo sapiens
Database: miEAA, GO Annotations indirect mature

microRNAs (2):
hsa-miR-128-3p, hsa-miR-148b-3p
